Prominence of the zygomatic bone
Homo sapiens, Human Phenotype Ontology gene annotations

Large or prominent malar surface of the zygomatic bone of the skull, which is convex and forms the prominence of the 'cheek bones'.

Identifier: HP:0012370
Synonyms: Cheekbone prominence; Malar hypertrophy; Prominence of cheekbone; Pronounced cheekbone
Parent terms: is a Abnormal zygomatic bone morphology

Genes with this phenotype in their diseases (3):
- ANKH (ANKH inorganic pyrophosphate transport regulator): craniometaphyseal dysplasia, autosomal dominant (OMIM:123000, 1/1)
- PIK3CA (phosphatidylinositol-4,5-bisphosphate 3-kinase catalytic subunit alpha): Congenital infiltrating lipomatosis of the face (ORPHA:583097, frequent)
- CA2 (carbonic anhydrase 2): Osteopetrosis with renal tubular acidosis (ORPHA:2785, occasional)
